Organism: Homo sapiens
Source: Enrichr library SILAC Phosphoproteomics
Set type: proteins whose phosphorylation changes after a perturbation
Resource: http://amp.pharm.mssm.edu/lib/keacommandline.jsp

Genes (47):
- CD247 (CD247 molecule)
- CD7 (CD7 molecule)
- FLNB (filamin B)
- CD5 (CD5 molecule)
- MPZL1 (myelin protein zero like 1)
- MAPK1 (mitogen-activated protein kinase 1)
- SLAMF6 (SLAM family member 6)
- TFRC (transferrin receptor)
- SKAP1 (src kinase associated phosphoprotein 1)
- TUBB (tubulin beta class I)
- CDK1 (cyclin dependent kinase 1)
- CD82 (CD82 molecule)
- OGN (osteoglycin)
- ZAP70 (zeta chain of T cell receptor associated protein kinase 70)
- MAPK3 (mitogen-activated protein kinase 3)
- LAT (linker for activation of T cells)
- CD3E (CD3 epsilon subunit of T-cell receptor complex)
- ATP1A3 (ATPase Na+/K+ transporting subunit alpha 3)
- PAG
- G6PD (glucose-6-phosphate dehydrogenase)
- RCC2 (regulator of chromosome condensation 2)
- MTMR10 (myotubularin related protein 10)
- ARHGAP35 (Rho GTPase activating protein 35)
- C9orf78 (chromosome 9 open reading frame 78)
- PRKCD (protein kinase C delta)
- TUBA4A (tubulin alpha 4a)
- CD3D (CD3 delta subunit of T-cell receptor complex)
- RAPGEF2 (Rap guanine nucleotide exchange factor 2)
- LNPEP (leucyl and cystinyl aminopeptidase)
- ACLY (ATP citrate lyase)
- WDR1 (WD repeat domain 1)
- EPRS1 (glutamyl-prolyl-tRNA synthetase 1)
- ITK (IL2 inducible T cell kinase)
- ETIF3
- PRP4K (pre-mRNA processing factor kinase PRP4K)
- CDK5 (cyclin dependent kinase 5)
- RPL4 (ribosomal protein L4)
- PARD3 (par-3 family cell polarity regulator)
- BDH1 (3-hydroxybutyrate dehydrogenase 1)
- ZNF404 (zinc finger protein 404)
- DRF1
- CD84 (CD84 molecule)
- ITSN2 (intersectin 2)
- HSPC091
- EIF3M (eukaryotic translation initiation factor 3 subunit M)
- PLCG1 (phospholipase C gamma 1)
- GSK3B (glycogen synthase kinase 3 beta)

Set: down 0min cross-link ZAP-70 null vs reconstituted Jurkat (Human) [19605366]
Study: PMID:19605366
